UDP-glucosyltransferase activity
Danio rerio, Gene Ontology annotations

Catalysis of the transfer of a glucosyl group from UDP-glucose to an acceptor molecule.

Identifier: GO:0035251
Parent terms: is a UDP-glycosyltransferase activity; is a glucosyltransferase activity
Child terms with annotated genes: UDP-glucose:glycoprotein glucosyltransferase activity (2); alpha-1,4-glucan glucosyltransferase (UDP-glucose donor) activity (1); dolichyl-phosphate beta-glucosyltransferase activity (1); glycogenin glucosyltransferase activity (1); EGF-domain serine glucosyltransferase activity (1)
Aspect: molecular function
Evidence codes: ISS sequence or structural similarity

Genes annotated directly (1):
- poglut2 (protein O-glucosyltransferase 2): enables, ISS

Further genes annotated to more specific terms (5):
uggt2 gyg2 uggt1 gys2 alg5
